Organism: Drosophila melanogaster
Source: Alliance of Genome Resources disease annotations
Evidence codes: IEA electronic annotation

Associated genes (1):
- arm (armadillo): implicated via orthology, IEA based on JUP (Hsa)

Disease: Naxos disease
A nonepidermolytic palmoplantar keratoderma that is characterized by palmoplantar keratoderma, woolly hair and arrhythmogenic right ventricular cardiomyopathy and that has material basis in homozygous mutation in the plakoglobin gene on chromosome 17q21.
Identifier: DOID:0080551
Synonyms: arrhythmogenic right ventricular cardiomyopathy with skin, hair, and nail abnormalities; keratosis palmoplantaris with arrhythmogenic cardiomyopathy; Mal de Naxos; NXD; palmoplantar keratoderma with arrhythmogenic right ventricular cardiomyopathy and woolly hair; woolly hair, palmoplantar keratoderma, and cardiac abnormalities
Parent terms: is a nonepidermolytic palmoplantar keratoderma; is a arrhythmogenic right ventricular cardiomyopathy; is a hair disease
